Organism: Homo sapiens
Source: RegNetwork

Targets (6):
BMAL1, CHD4, EIF4EBP1, IL17A, IL22, NCOA6

Regulator: RORC (RAR related orphan receptor C)
